# pycnodysostosis

Organism: Rattus norvegicus
Source: Rat Genome Database disease ontology annotations
Evidence codes: ISO sequence orthology

An osteochondrodysplasia that has material basis in a mutation in the CTSK gene which results in dwarfism, brittle bones, osteopetrosis, shortening of the distal phalanges.

Genes annotated directly (2):
- Ctsk (cathepsin K): ISO from OMIM; ISO from ClinVar PMID:10074491; ISO PMID:10469835; 1 more
- Igf1 (insulin-like growth factor 1): ISO PMID:11474477

Identifier: DOID:0080038
Synonyms: CTSK-RELATED DISORDERS; PKND; PYCD; pycnodysostoses; pyknodysostoses; pyknodysostosis
Parent terms: is a autosomal recessive disease; is a osteochondrodysplasia; is a lysosomal storage disease
